# PCI-6A

Organism: Homo sapiens
Source: Harmonizome dataset COSMIC Cell Line Gene Mutation Profiles
Set type: cell line
Association: gene-cell line associations by mutation of gene in cell line
Measurement: gene mutation by data aggregation

cell line derived from -666 (Catalogue of Somatic Mutations In Cancer)

Genes (371):
MKKS, BMP1, ZNF280A, SETD2, SPIC, MAGEB6, ANKRD31, LEP, POMGNT1, ASB8, MCCC2, XRN1, ZRSR2P1, SLC34A1, PC, MPP4, PPP1R12C, TBC1D29P, DNAH2, EEF2K, CCDC141, DMC1, FAM193A, CCDC144BP, ITGAX,
ZIM2, TULP4, FAIM2, SCRN2, POLR2C, CNTN6, WSCD1, ZNF618, ZC3H6, GRB10, MMP24, ENPEP, SBF1, FAM135B, YES1, SLITRK3, GYPB, STRA6, NWD1, ARHGAP44, CDH7, MDH1, H3-3A, SBNO2, SPICE1,
PSG6, RFWD3, HSD17B6, PIEZO2, PEX26, PDE6C, ZFHX4, PKD2L1, SERPINB9, CCDC144A, NUTM2G, ASPH, OR4D11, CCNE2, FNBP4, CHD5, DST, GCN1, COL14A1, CLTCL1, DDX12P, KIF24, ECI2, IKBIP, FRAS1,
FMN1, TRIM16L, NBEAL1, EEF1DP1, MVP, PDE4A, MYH4, SYNM, CELA2A, HCLS1, TNFRSF8, SNX10, CHPF, OR1J4, BMP15, PRRC2A, CNOT12, KIF27, HBS1L, DBT, SAMD15, DDX31, PNPLA3, UBR4, MTERF1,
CRACD, EPHB3, TMEM39B, METTL9, PRB3, FUT6, ACAD9, MTERF4, SOAT2, ADGRG6, IL13, VPS8, MYT1, RPL30, SENP7, CSMD1, PLEC, SV2B, TESC, TTLL2, HOXA13, DOCK10, DTNB, KIAA0586, PPFIBP2,
NDST3, CLEC12A, VPS18, RASSF6, THADA, NALCN, POLR2A, TCN2, MARF1, CCT8L2, MRGPRD, CPD, ZNF665, RTCA, LILRB3, CXCL14, ARHGEF9, KIF26A, ARHGEF12, DUSP22, ZSCAN5B, ATR, CEMIP, PRPF19, TRMT112,
PLXNA2, CPAMD8, ATP10D, IQCJ-SCHIP1, MTMR9, ANKRD30B, CSK, STRN3, KRABD3, USP49, IP6K2, MTARC2, SLCO4C1, MLH3, CERCAM, UNC13C, LPIN2, PSMD4, APLP2, SPTY2D1, CHD7, TTPAL, DEK, PRDM9, FGD3,
LAPTM5, CSF3R, ANO6, ZNF70, OR8U3, CUL2, FBXO45, IQCK, NRCAM, RHOA, ARHGAP23, MUC17, IRX4, IQCJ, ENTPD8, GRID1, HSD17B8, FEZF1, RLN1, HNF1B, TMTC3, FOXD4L1, FAM90A20, PEX3, SACM1L,
CNTNAP4, MGA, KLHL36, TSEN54, MLF1, HAGH, BMAL2, NBPF10, KIAA0825, USPL1, PTPRB, FHIP1B, ANKRD36, FCHO1, LRCH2, LAMA2, GAB2, EIF2AK4, LSP1, PNO1, TCF7, SERPINB6, YY1AP1, CLP1, UBE3A,
PUSL1, C7, CRB2, RCC2, LDB2, SEMA6A, LRP8, AKAP13, CACNG4, BRWD3, OPRL1, STK36, ABCC8, CDC6, RADIL, LGSN, PRKDC, DCC, NAT8, ZNF792, ZSCAN5A, SRRM2, SYNJ2, VWCE, PKHD1L1,
E2F6, KCND2, NPC1L1, REL, STAT2, ABRA, AGAP1, SLC32A1, CC2D2A, FASTKD1, ASCC3, TK1, CDH23, DNAH14, DOCK9, NBPF14, GREB1, RSBN1, ABI1, KLHL12, DCTN1, DCBLD1, MYO1E, SLC25A14, USP8,
EML6, AMPD3, ARID3C, ZDHHC16, OTOA, CAMKV, EDEM3, ANP32B, MYH1, ATP4B, KRT31, CACNA1F, PRRX2, PDE4DIP, RETREG2, DHX57, KCNJ13, MACC1, EPC2, NLRP11, IPO7, NEB, SNRNP70, OPLAH, PTCHD4,
HYDIN, LIPN, PEG3, HIVEP1, EXTL3, SSX2IP, OR1I1, SLC2A5, CIPC, KCNE2, SNAP25, MAP1B, B3GALT5, MTMR10, AJUBA, UNC79, ARHGAP40, ATP8A2, TGFBR1, TRMT1, ARPC2, MCM6, OXGR1, CCP110, TYK2,
ZNF234, TP53, OTOP1, MARCHF7, POLR2I, TMEM234, VCL, TTN, OR5H6, CHAT, AFG2B, ABCB5, TCP10L, GLT1D1, DDX23, CPQ, MOGS, UNC119, NAV3, LTF, KRT5, CYFIP1, TENT4B, ARPC1B, CDC42BPG,
ULBP3, MSH2, RNF20, CDC27, KRTAP5-7, CAD, ZNF212, SNX25, SORBS1, HLA-C, ADGRG3, TMCC3, LGALS3BP, MXRA5, PDSS2, RIMBP3, ZDHHC17, VPS13C, SIGLEC16, MAP4K4, CIITA
